LINGO4 (Homo sapiens): relations recorded in curated interaction databases

LINGO4 interacts with DET1 (BioGRID) [PMID 37689310]; GNB2 (BioGRID) [PMID 37689310].